# oral submucous fibrosis

Organism: Homo sapiens
Source: Rat Genome Database disease ontology annotations
Evidence codes: EXP inferred from experiment; IAGP association of genotype and phenotype; IEP expression pattern

A mouth disease that is characterized by juxta-epithelial inflammatory reaction and progressive fibrosis of the submucosal tissues.

Genes annotated directly (22):
- CXCL8 (C-X-C motif chemokine ligand 8): EXP from CTD PMID:28984080
- TIMP1 (TIMP metallopeptidase inhibitor 1): EXP from CTD PMID:16311067
- MMP9 (matrix metallopeptidase 9): EXP from CTD PMID:16311067
- MMP2 (matrix metallopeptidase 2): EXP from CTD PMID:16311067
- FGF2 (fibroblast growth factor 2): EXP from CTD PMID:16311067
- MMP1 (matrix metallopeptidase 1): EXP from CTD PMID:16311067
- GSTM1 (glutathione S-transferase mu 1): IAGP PMID:22752755
- IL6 (interleukin 6): EXP from CTD PMID:28984080
- COL1A2 (collagen type I alpha 2 chain): EXP from CTD PMID:16311067
- CTLA4 (cytotoxic T-lymphocyte associated protein 4): EXP from CTD PMID:16311067
- LOX (lysyl oxidase): EXP from CTD PMID:16311067
- GSTT1 (glutathione S-transferase theta 1): IAGP PMID:18573513; IAGP PMID:22752755
- COL1A1 (collagen type I alpha 1 chain): EXP from CTD PMID:16311067
- CYP3A5 (cytochrome P450 family 3 subfamily A member 5): IEP PMID:23328101
- IFNG (interferon gamma): EXP from CTD PMID:16311067
- CST3 (cystatin C): EXP from CTD PMID:16311067
- TP53 (tumor protein p53): IEP PMID:23776093
- ZEB1 (zinc finger E-box binding homeobox 1): EXP from CTD PMID:26934322
- TGFB1 (transforming growth factor beta 1): EXP from CTD PMID:16311067; IEP PMID:10680515
- PTGS2 (prostaglandin-endoperoxide synthase 2): EXP from CTD PMID:16311067
- MICA (MHC class I polypeptide-related sequence A): EXP from CTD PMID:16311067
- TNF (tumor necrosis factor): EXP from CTD PMID:16311067

Identifier: DOID:5773
Synonyms: Oral cavity Submucous Fibrosis; oral submucosal fibrosis; oral submucosal fibrosis, including of tongue; Oral Submucous Fibroses
Parent terms: is a mouth disease
